Phenotype: Bladder exstrophy
Species: Homo sapiens
Database: Human Phenotype Ontology gene annotations
Description: Eversion of the posterior bladder wall through the congenitally absent lower anterior abdominal wall and anterior bladder wall.
Identifier: HP:0002836
Synonyms: Ectopia vesicae
Parent terms: is a Abnormal bladder morphology; is a Exstrophy

Genes with this phenotype in their diseases (7):
- ISL1 (ISL LIM homeobox 1): Classic bladder exstrophy (ORPHA:93930, very frequent)
- MED12 (mediator complex subunit 12): cholestasis-pigmentary retinopathy-cleft palate syndrome (OMIM:301068, 1/4)
- PAH (phenylalanine hydroxylase): Maternal phenylketonuria syndrome (ORPHA:2209, very rare)
- CDH11 (cadherin 11): Branchioskeletogenital syndrome (ORPHA:1299, very rare)
- KRAS (KRas proto-oncogene, GTPase): oculoectodermal syndrome (OMIM:600268)
- UPB1 (beta-ureidopropionase 1): beta-ureidopropionase deficiency (OMIM:613161)
- TP63 (tumor protein p63): Classic bladder exstrophy (ORPHA:93930, very frequent)
